Organism: Homo sapiens
Source: Enrichr library Rare Diseases GeneRIF Gene Lists
Set type: genes associated with a disease
Resource: https://www.ncbi.nlm.nih.gov/gene/about-generif

Genes (157):
VAC14, TNFRSF13B, PTPN11, LMNA, CARS2, DSP, FAS, TBX6, ATM, MAB21L2, SLC2A1, ESR2, ASXL1, SFTPB, IGF2BP2, APBB2, BCL9, PER2, COL5A2, CYP21A2, CAV3, MAP2K1, LRRC10, MYH6, DGUOK,
CREB1, AQP5, CHI3L1, POR, KCNH1, COL2A1, VDR, CD247, ADAMTS4, MITF, MYLK, KCNJ2, PAX6, RAB3GAP1, GOLGA2, MIR15A, HCRT, BDNF, NRXN1, FMR1, MAPK1, STAT3, RET, COL5A1, GHSR,
NOTCH1, SLC35A3, SCN2B, COL5A3, TNNI3K, RAB18, SOX2, POLR1D, IGF1, CTLA4, BANF1, SOCS3, ARVCF, KIR2DS1, KEL, WIPF1, CYP1B1, HLA-B, LARGE1, ALPI, VCL, ADAMTS13, RAI1, HLA-DRB1, FABP3,
SCN5A, PITX2, OPRM1, TBXT, KCNE1, CNTN6, UGT1A1, MAP2K5, GMPPB, ADIPOQ, BRAF, FN1, IL17A, GP9, PTPRD, SCN10A, HLA-C, RYR2, MECP2, BMP4, SMAD4, RNF213, TNXB, APP, OTX2,
SGO1, CHRM1, TBC1D20, ATRX, LIF, NF1, GP1BB, COMT, SCN1B, GPD1L, MTHFR, KIT, SLC39A13, CFTR, BTBD9, KCNH2, HRAS, SNTA1, KCNQ1, FANCM, CBL, AKT1, NOS1, HAX1, HSPA9,
RHOA, SCN4B, SPINK1, RAF1, SPRED1, MAPK3, GATA2, ETV6, TOX3, MEIS1, PRSS1, ESR1, ACTG2, DICER1, SCN3B, WAS, MTOR, SF3B1, B3GLCT, XIAP, NR5A1, CPT2, SOS1, CFI, VRK1,
CNR1, MUC5B, XK, LAMA1, MAPK14, GATA3, SIRT6

Gene set: Wisconsin syndrome
